Gene list: PMC9528698-NIHMS1835045-supplement-Supp Table 27 11.Xlsx-Control TTN-Gene TTN
Species: Homo sapiens
Database: Enrichr library Rummagene kinases
Study: PMC9528698
Set type: gene sets mined from supplementary tables of open-access papers
Resource: https://rummagene.com/

Genes (52):
FRMD3, SPRY2, TMEM165, FABP4, CCL2, TINAGL1, KAZN, ENPEP, PLA2G2A, C3, PDZD2, EIF2S3B, EDA, APOD, PI15, GPAT2, DCN, EIF2S3, NGF, IFI27L1, CFD, CD38, SRPX, DCBLD1, RPS19,
TBX2, THBS4, ADRA1A, GRIK1, IFITM2, PCBP3, PPM1L, RIPOR3, EGFLAM, PTP4A3, RPLP0P6, MFGE8, COXFA4L2, IFITM3, NOVA1, ADAMTS9, IMPA2, STEAP4, IFI27, IFI27L2, RAB26, RPLP0, ZNF521, TIMP1, HIGD1B,
GRIN3A, PIP5K1B
